microRNA set: patched binding (GO:0005113)
Species: Mus musculus
Database: miEAA, GO Annotations indirect mature

microRNAs (41):
- mmu-miR-1195
- mmu-miR-125b-5p
- mmu-miR-126a-5p
- mmu-miR-1306-5p
- mmu-miR-139-5p
- mmu-miR-17-5p
- mmu-miR-181a-5p
- mmu-miR-190a-5p
- mmu-miR-1912-3p
- mmu-miR-199a-5p
- mmu-miR-210-3p
- mmu-miR-3089-5p
- mmu-miR-324-5p
- mmu-miR-326-3p
- mmu-miR-344d-3p
- mmu-miR-344e-3p
- mmu-miR-3474
- mmu-miR-410-3p
- mmu-miR-425-5p
- mmu-miR-466d-5p
- mmu-miR-466h-5p
- mmu-miR-466i-5p
- mmu-miR-466j
- mmu-miR-466k
- mmu-miR-466l-5p
- mmu-miR-466m-5p
- mmu-miR-466n-5p
- mmu-miR-509-5p
- mmu-miR-5107-5p
- mmu-miR-5135
- mmu-miR-582-5p
- mmu-miR-665-3p
- mmu-miR-669a-3-3p
- mmu-miR-669a-3p
- mmu-miR-669m-5p
- mmu-miR-669o-3p
- mmu-miR-692
- mmu-miR-702-3p
- mmu-miR-706
- mmu-miR-758-3p
- mmu-miR-9-5p
